MP_SCLEROCORNEA
Mus musculus, MSigDB 2026.2.Mm, Mammalian Phenotype Ontology

a congenital anomaly of the eye in which partial or complete corneal opacity is present and resembles the sclera, with no clear boundary between these structures

Exact source: MP:0012121

Members (13):
Fancf Kctd1 Epb41l1 Setd6 Ceacam16 Rfxap Scamp2 Foxo3 Eif3f Aurka Rad54l Ing5 Esyt1
